Organism: Mus musculus
Source: miEAA, TransmiR Transcription factors precursor

microRNAs (3):
- mmu-mir-290b
- mmu-mir-292b
- mmu-mir-6236

microRNA set: Nono
